PD082181
Homo sapiens, Probes & Drugs

Targets (4):
- AURKB (aurora kinase B): biochemical pActivity 5.8
- CYP3A4 (cytochrome P450 family 3 subfamily A member 4): biochemical pActivity 6.54
- INCENP (inner centromere protein): biochemical pActivity 5.8
- TTK (TTK protein kinase): biochemical pActivity 8.57
